Organism: Homo sapiens
Source: ChIP-Atlas target genes
Method: ChIP-seq peaks within 1 kb of the transcription start site, averaged over public experiments; at most 1,000 genes are listed

Genes ranked by mean peak score (1000):
ZNF530, GPR35, TSC22D4, TMEM18, BAZ2A, IRF9, NR2C2, ZNF200, CDON, KCTD14, STT3A, STRN3, AP4S1, SOAT1, UBR2, ATP2B4, MDM2, TBC1D17, AKT1S1, BAHCC1, NREP, VWA7, FANCL, GINM1, RIPOR3,
AHNAK, SLC26A11, SGSH, PNKD, WASHC2C, CS, LAMP1, ATP6V0D1, TEF, GCHFR, IDH3A, ZNF76, CRISPLD2, ATP8B3, ECI1, RAB8A, PYROXD2, SMIM10, H2BC11, H2AC11, PLD6, ACAT1, HSPB1, TSPAN3, DCHS2,
YBX3, PPIL1, ECH1, FNTA, PIPOX, TMT1A, WASHC2A, TSACC, CCT3, PIK3R3, TPGS1, MLX, HEXA, ELF1, SLC22A4, PPAT, PAICS, CTNNA1, TNFAIP2, EEF1AKMT2, PNRC1, NFIL3, OGG1, ZP3, PRPSAP2,
WBP4, SFN, B3GNT3, NADK, SLC25A45, MFSD6, LDHA, RPS14, RAMAC, ZNF484, FCER2, GET4, NEURL2, CTSA, CSF1, STARD9, IFI44L, ZNF180, RNF19A, EEIG1, PREPL, SLC25A28, FUCA2, OSGIN1, TIGD5,
EEF1D, HEMK1, ZBED5, PTDSS2, TRA2B, URB1, PLEKHG4, GTPBP2, RIOK2, VPS36, MTF2, HBP1, CAND1, PKN2, NUP153, ICAM1, TRAPPC2L, GALNS, LYRM2, CAMKMT, PMVK, POLA2, PRKAA1, RABGAP1L, FAM117B,
STING1, MAD2L1BP, TNIP1, CLTC, RELA, OXA1L, MAPKAPK3, USP31, HSDL2, MBLAC1, WDR74, PRKCI, RPL32, AP5Z1, LZTS2, ABCA3, PHF5A, ACO2, CISH, CYP4F3, CYB5B, APP, MYLK4, HIF3A, CRLF3,
RNF149, POP7, HERC5, FLYWCH2, TFR2, CYTH1, BHLHE40, PPM1K, SLC60A2, CACUL1, CDCA7, WASF1, CDC40, MUS81, SLC23A1, ZSCAN31, OSTC, MCOLN1, MOV10, SLC7A2, AP3M2, SLC19A2, NFKBIA, TAF6, CNPY4,
DAGLB, ATF7-NPFF, ATF7, VPS37A, CNOT7, VPS33A, CCDC43, ARHGAP19, SNRNP70, MOB1B, REPIN1, ALDOC, CCNYL1, ATXN7L3B, NAGLU, KAT5, SAAL1, TMEM14B, PROZ, SVIP, GCAT, LTBP3, ACTL10, MPZL3, IKBKG,
TICRR, LONRF3, GOT2, CCNC, CRTAP, RNF187, RTL10, IL6, GNB1L, HPDL, GMDS, GPR108, DNAJB5, TTC27, KLF16, SLC39A1, CCDC91, CDC73, CHD3, NDUFAB1, SMG9, UROD, ZNF320, FOXRED2, BMF,
CBFA2T2, MTRNR2L2, ZCWPW2, AZI2, SYT7, S100A13, DNAJB4, GDPD3, FERMT3, LMNA, UBE2L3, POLR2M, CREB5, NDE1, MARF1, DHRS13, TUFT1, ACLY, TCP11L1, BCOR, ZC3H15, ZMYM3, TMEM14C, CLK2, GPN2,
GFOD1, RAD54L, TIGD4, ARFIP1, MTHFR, MAFG, MTRNR2L8, TMEM170A, HSBP1L1, HNRNPH3, SIX5, CLCN6, ZNF8, BTNL10P, GBA1, TPP1, ACSF2, CAT, LDAH, RAB3IL1, CCDC134, TGIF2-RAB5IF, TGIF2, S100A1, CAV1,
PCK1, MRPL34, SLC5A5, H4C3, NFIA, OR2A12, RIMBP3B, CRELD1, NT5DC3, SIRT4, RNF11, NAGPA, DHX9, VILL, TEAD2, PTBP1, FLOT2, TCAF2, NUP85, MBNL1, WDR13, FBXO7, RCBTB2, PPM1J, VWA5B2,
NAPRT, BLOC1S1, IL4I1, H4C11, MED20, BYSL, N4BP2, AMDHD2, SPINK4, TRIM6-TRIM34, TRIM6, PRKRIP1, TRMT10A, MTTP, ATG4D, NEIL2, ERAP1, CLN3, LAMB3, HSD17B11, GULP1, TRMO, TMEM52, BAX, SLAMF6,
YJU2, TULP3, C21orf58, CLCN7, AMBP, CFDP1, PGP, OSBPL7, LPIN2, MAN2A2, DLC1, IL1R1, SPNS1, SNRNP200, CCDC9B, COLEC11, PWWP2A, OSBPL9, TGFB1I1, HAGH, FAHD1, SNAP29, PI4KA, PCNX4, AJUBA,
SAMD13, ASAH2B, N4BP2L2, NFE2, UNKL, ZDHHC18, DUSP1, CDKN1A, POLR2E, MAP4, CMTM6, MICALL2, SERINC2, PLAT, CAVIN1, POLDIP3, AVPI1, ZNF792, H4C12, TARS1, RAD9A, LINC02907, TUBB4B, ANAPC10, ABCE1,
MARCHF2, DNAJC28, ASXL1, RAB40C, TSR3, GNPTG, UBP1, LRRC59, NUP62, ATF5, RIMBP3C, PPIG, MOSMO, ZNF697, TACO1, MED28, ANK1, ILF3, FGF1, TTI2, SLC35A5, SEPTIN9, ATG3, PBLD, CERS4,
SPRED1, NAT1, OXSR1, NUSAP1, EEF2K, SMIM12, DENND6A, SURF4, ACTR3C, PPCDC, CNRIP1, AGRN, ARID5B, ANKRD12, XRRA1, SPCS2, TMEM64, GABARAPL2, FAM86B1, PPP6R1, ZNF653, NUP214, HEY1, HMGA1, RCBTB1,
TNFRSF12A, MAD1L1, UBE2Q1, NR3C1, SPAG5, NUTM1, NOP10, TMEM230, PAK4, ETFDH, C4orf46, RBIS, KAZALD1, TM4SF19, MID1IP1, TCP11L2, COMMD4, CRY2, RAB3GAP2, CDK4, THOC1, RB1, MRPL45, TOR4A, DNAJB2,
MCIDAS, NDUFB3, HYCC2, SEMA4B, ACBD5, CBX2, UGT8, VPS26C, PTPRF, CALR3, C19orf44, SELPLG, CASP9, DNMT3A, TENT5B, ITPR2, PPFIA4, CDR2L, BLOC1S3, ISOC2, GCFC2, FDX2, ZCCHC24, PLIN5, OIP5,
BCAR3, SPACA6, ATP6V0E1, RRAS, RNF227, ST3GAL5, DRC8, DTNBP1, PSMB2, POLR3E, ZNF223, FAM184A, UQCC6, SELENBP1, SUMF1, MARCHF8, PJVK, KRT17, IRF2BPL, C5orf24, MPP2, SLC25A10, ARHGAP35, HDGFL2, SAMD10,
ZNF584, PCIF1, HRCT1, SLCO2B1, IGSF9, PTP4A1, ZNF436, WDR54, C2orf81, SLC38A7, ANPEP, ZNF850, NFXL1, MZF1, NEBL, FGF11, PPARD, VAPA, MRPS23, PTCH1, TIMM21, FBXO15, WNT2B, FGFR4, AMZ1,
MYL12A, ZKSCAN3, SLC44A1, ZYX, OGA, FAM131B, CHP2, SLC30A7, EXTL2, TMEM259, ACOT11, METTL23, JMJD6, THAP3, SLC2A4RG, PPM1D, PRPF6, KANK2, ITGA5, POT1, SNRPD3, GUCD1, TOP6BL, RNF220, DVL2,
USE1, DMTN, CNOT11, TTC38, POLG, SETD1A, CEP170B, C10orf71, TNPO2, WASHC5, PRAME, NSMCE2, EIF4H, C12orf57, GAPDH, BNIP3L, PTP4A2, RAB33B, RBM3, GALT, EXOC2, SEPSECS, DPP3, GPR137C, KRT80,
GALNT12, CBR1, DNMT1, WDFY1, RER1, MORN1, ITIH4, C2CD2L, RHBDD1, LGALS1, RMND1, DCPH1, SFSWAP, SMPD1, DLG3, H4C4, TARBP2, PPP1R3F, TNK2, FAM133B, NUP42, CYRIB, SGF29, CIPC, IMMP2L,
CCN5, SLC16A3, PAIP2B, DNTTIP2, KDM4C, GNAL, VAX2, KIAA1586, ZNF451, PIK3R1, FRAS1, WWP2, MXI1, SYT12, PTK2, RAB28, MFSD1, ACSL1, SHISA5, NME1-NME2, NME1, JARID2, FKBP5, CACFD1, THAP7,
PSMD5, CEP162, SLC35B2, BRD2, ZNF3, PDE8A, MRPS18C, HELQ, ZBTB40, BRI3BP, SNX15, NDUFS3, KBTBD4, FOXH1, ZMYM5, GPBP1L1, ETV4, NUF2, MAD2L1, ZNF816-ZNF321P, ZNF816, PRMT5, MPP3, ANKHD1-EIF4EBP3, ANKHD1,
GTPBP6, LATS1, QTRT1, MVB12A, MYLK3, PSMD14, SERPINB6, GYPB, STXBP3, RHOBTB2, HMBS, GARIN5A, EMC10, BUD31, ACTMAP, WDR81, TXNIP, TRAF4, VGLL4, NCBP2AS2, NCBP2, KMT5A, TMEM242, SYNRG, CUTA,
TOE1, MUTYH, RGPD2, RGPD1, UQCRC2, AGK, KBTBD2, TJP2, C18orf21, TMCC1, HDAC6, CASS4, ATIC, DDIT4, IQSEC2, SMYD3, XRN2, IGFBP6, TNRC18, CALML6, RNF183, FAM228B, DIS3L, CLK3, VIRMA,
L3HYPDH, KLHL12, SH3D19, RMI1, NARF, HNRNPK, SMIM22, PTMS, ZNF595, MCFD2, PDK3, CFAP418, LINS1, ASCL5, ASB7, MDN1, PRKD2, WDR25, WARS1, DNAJB12, POLR2J3, BLTP3A, TMEM87B, GIPC1, CD63,
FNDC3A, ZBTB7B, H4C2, KIF1B, GRN, ATAD2, PIK3C3, TMEM258, TAGLN2, FEN1, MACIR, RUNX1T1, HPS5, GTF2H1, CHCHD2, NDUFS7, ZDHHC24, LIMS1, ACTN3, CRLS1, FANCE, YTHDC2, DDX41, RNF40, CFAP119,
TBC1D14, EIF2D, SLC19A1, ARAP3, LCMT2, MAPDA, RNH1, SSBP1, GAMT, SF3B6, TINF2, POC5, UPP1, CALD1, DNAH7, ADGRB2, ETV7, STAT5B, NFIB, POLM, RFC2, PSMD7, MEF2C, ILF2, SLC45A4,
ITPR3, RPS3, HEXIM1, DPP9, MAN1A1, TTC7A, FKBP8, DICER1, DSCC1, TRIM16L, SLFN14, INTS12, GSTCD, CDKL3, ATP6V1H, ATG5, RBM28, MED23, LUC7L2, DBT, GGT5, PPOX, UQCC2, SEH1L, COL7A1,
GYPE, SACK1A, PIP4P1, MIR3667HG, PHB2, H4C15, H4C14, CNPPD1, SEPTIN5, TMCC2, UBE2B, NMNAT1, LZIC, DOK3, ZNF335, SLC39A10, NUP107, MAP2K3, DGKD, RPS7, FMC1-LUC7L2, FMC1, TIPARP, TDG, H4C8,
TEN1, PLEC, ACOX1, CNPY3, RBM7, C11orf71, MIF, CMIP, ZNF862, BSG, ERMAP, YLPM1, FAM3C, FAM168A, ADIPOR2, BMS1, HTR3A, AKIRIN1, STX16, ZNF155, ACOT9, SQSTM1, LTBP4, FKBP9, ASB13,
SCN8A, SLX1B, SLX1A, BOLA2B, BOLA2, VPS50, HEPACAM2, RBBP5, PPP1R37, CDC42EP2, SCX, DSTYK, SAMD4A, EFCAB14, AKAP1, CYP4F11, TRIP4, KDM1A, IQCN, MALSU1, CDK5RAP1, TOP3B, SETMAR, SWAP70, ZNF148,
CBX3, DARS2, CENPL, NOL11, BRPF1, NAPA, KMT2E, H2BC4, H2AC6, CLDN2, HECTD3, CPN2, ZNF524, FIZ1, KPNB1, NUDT5, CDC123, FRA10AC1, CEP152, UNC45A, CLDN6, PINK1, NBPF1, EXOSC5, BCKDHA,
DRG1, LOC114841035, FKBP2, POGLUT2, BIVM, SMG8, MFF, FRMD5, GGT1, RIGI, NCOA7, TMBIM1, ARHGEF37, TMEM106B, TTC21A, GORASP1, PEX3, ADAT2, ADGRL1, RIMBP3, C20orf141, TMOD1, ZBTB26, PARG, ACAA2,
RIMOC1, RPF2, SRSF7, TTYH3, PRR5, KAT6A, RAD51AP1, ICMT, FERRY3, SP5, BOLA2-SMG1P6, MCRS1, IMPA2, ZNF292, HLTF, H4C5, NAA50, MRPL10, MPC2, LRRC46, DCAF6, ATP6V1A, STX18, PPFIA3, GCLM,
C19orf73, C9orf40, HUS1, BEST1, CPSF1, OSGEP, LAMTOR1, APEX1, SERF2, DUS4L-BCAP29, DUS4L, DR1, COG5, ANKRD2, TRMT112, PRDX5, RETREG2, CX3CL1, PLP2, PCDHGC3, NUDCD3, WDFY2, MTIF2, CFLAR, FOXP4,
SYNPO, KCNH2, SDE2, RPS3A, MYC, EMP1, NDUFAF1, TSPAN17, WDR36, EIF2S2, CD33, WFIKKN1, SPECC1, HIKESHI, FRS2, PNP, ZSCAN2, SSNA1, CCDC59, ANAPC2, ACSM4, CISD3, TRAPPC9, ZNF230, RFFL

Factor: NFIC (nuclear factor I C)
